Organism: Homo sapiens
Source: Harmonizome dataset DisGeNET Gene-Disease Associations
Set type: disease
Association: gene-disease associations curated from genetic association studies
Measurement: genetic association by data aggregation from genome-wide association and other genetic association studies

Genes (8):
- AR (androgen receptor)
- COL4A1 (collagen type IV alpha 1 chain)
- COL4A2 (collagen type IV alpha 2 chain)
- COLGALT1 (collagen beta(1-O)galactosyltransferase 1)
- F5 (coagulation factor V)
- LPA (lipoprotein(a))
- TP63 (tumor protein p63)
- TUBA1A (tubulin alpha 1a)

Gene set: Congenital Porencephaly
Link: https://www.disgenet.org/browser/0/1/0/C0302892
